# Premature Birth

Organism: Homo sapiens
Source: Harmonizome dataset DisGeNET Gene-Phenotype Associations
Set type: phenotype
Association: gene-phenotype associations curated from genetic association studies
Measurement: genetic association by data aggregation from genome-wide association and other genetic association studies

The birth of a baby of less than 37 weeks of gestational age. (Human Phenotype Ontology, HP_0001622)

Genes (190):
IFIH1, HOXD13, SETD5, KIF7, ASCC1, TUB, ZMPSTE24, MECP2, CXCL5, MAPK1, TP53RK, MT-ATP6, PEX1, TBCK, CAT, LTF, NODAL, RIT1, BSND, NLRP3, DYRK1A, IGHMBP2, HRAS, LZTR1, ASXL2,
TLR4, MICOS10-NBL1, DHCR7, STRADA, FIG4, GBA1, NDUFB11, PEX19, TNF, NOTCH2, MAGEL2, MYH7, TRIP4, MAGED2, FBN1, CRKL, MAP2K1, PEX16, FGFR1, ACTA1, CYP11A1, PTH1R, DYNC1H1, ESCO2, TMEM94,
PEX6, GLI2, PEX5, FZD4, ZIC2, PTCH1, PEX14, MYO5B, VEGFA, CNTNAP1, GDF15, MTOR, PEX10, CLCN7, RPL10, IL6, NIPBL, PEX26, COL24A1, TGFB1, OSGEP, PEX3, DLL4, WDR4, CLCNKB,
CAPN1, KCNJ1, CRIPTO, CHD7, ABCB4, DISP1, IL4, DOCK6, NEB, PEX11B, PEX13, IL1A, KLHL40, LRP5, FGF8, KRAS, COL3A1, EEFSEC, PRR12, NR3C1, NLRC4, COL1A2, MED12, TLR2, SLC12A1,
NBL1, SLC17A5, RLN1, BCR, MBL2, ADAMTS2, COG4, MAP2K2, IL13, GNAQ, PTGS2, FLI1, COL5A2, FOXH1, LMNA, SHH, RBPJ, FLVCR2, LMOD3, GNAS, EOGT, BANP, NUP107, SIX3, PNPO,
DNAH11, ABCA12, MIPEP, SF3B4, SLC23A2, ATP8B1, PPARG, BRAF, PMM2, PTPN11, MMP9, COL11A1, PEX12, PEX2, AIMP1, OGG1, PLEC, NDUFB3, KMT2B, ITGB4, TMEM70, TPM3, LAGE3, SUFU, TSHR,
SLC26A3, WAC, SLC23A1, ARHGAP31, MUSK, IL6R, ATP5F1D, COL1A1, FLNB, TGIF1, ADCY4, ARID1B, KLHL41, CLCNKA, COL5A1, EDN1, SARS2, TPRKB, WDR73, SMC1A, NOTCH1, GAS1, ALB, KMT2A, SLC27A4,
SOD2, IL1B, LTA, NUP133, MTHFR, RPS19, CDON, HDAC8, HYLS1, CFB, NDP, RAD21, IL1RN, DLL1, SMC3

Link: https://www.disgenet.org/browser/0/1/0/C0151526
